Relations of Homo sapiens NIBAN2 in curated interaction databases, through Pathway Commons

NIBAN2 interacts with AFDN (BioGRID) [PMID 34079125]; AGPAT1 (BioGRID) [PMID 33961781]; AGR2 (BioGRID) [PMID 30575818]; AKT2 (BioGRID) [PMID 35831314]; ARF6 (BioGRID) [PMID 34079125]; ARHGAP1 (BioGRID) [PMID 35831314]; ARHGAP24 (BioGRID) [PMID 36168627]; C11orf52 (BioGRID) [PMID 34079125]; CAV1 (BioGRID) [PMID 34079125]; CCDC6 (BioGRID) [PMID 32062451]; CCR1 (BioGRID) [PMID 33961781]; CDC42 (BioGRID) [PMID 31478661, 31871319]; CDC5L (IntAct/BioGRID) [PMID 20467437]; CDH1 (BioGRID) [PMID 25468996]; CDK15 (IntAct/BioGRID) [PMID 28514442, 33961781]; CFTR (IntAct) [PMID 26618866, 29924966, 36012204]; CORO1C (BioGRID) [PMID 22863883]; CTDSPL (IntAct/BioGRID) [PMID 27880917]; CXADR (BioGRID) [PMID 34079125]; DDI2 (BioGRID) [PMID 22863883]; DIRAS3 (BioGRID) [PMID 34079125]; DNAJC5 (BioGRID) [PMID 33957083]; DNM1L (BioGRID) [PMID 22863883]; E2F4 (BioGRID) [PMID 35253629]; EEF1AKMT3 (BioGRID) [PMID 33961781].
NIBAN2 interacts with EGFR (IntAct/BioGRID) [PMID 26721396, 35384245]; EPB41L4A (BioGRID) [PMID 34079125]; EPHA4 (IntAct/BioGRID) [PMID 35384245]; EPHA5 (IntAct/BioGRID) [PMID 35384245]; EPHA7 (IntAct/BioGRID) [PMID 35384245]; EPHB2 (IntAct/BioGRID) [PMID 35384245]; ERO1A (BioGRID) [PMID 35831314]; EZR (IntAct/BioGRID) [PMID 29568061, 34079125]; FBXO32 (BioGRID) [PMID 33462405]; FGFR1 (IntAct/BioGRID) [PMID 35384245]; FGFR4 (IntAct/BioGRID) [PMID 35384245]; FLOT1 (BioGRID) [PMID 34079125]; FNDC5 (BioGRID) [PMID 33961781]; GJA1 (BioGRID) [PMID 34079125]; GJD3 (BioGRID) [PMID 34079125]; GLUL (BioGRID) [PMID 22863883]; GOT1 (BioGRID) [PMID 33961781]; GSK3B (BioGRID) [PMID 30711629]; GTF2A1 (BioGRID) [PMID 22863883]; H3-3A (BioGRID) [PMID 22863883]; H3-3B (BioGRID) [PMID 22863883]; HNRNPH1 (BioGRID) [PMID 26760575]; HRAS (BioGRID) [PMID 26721396, 30442766]; HSPA8 (BioGRID) [PMID 32687490]; HTATSF1 (BioGRID) [PMID 22939629].
NIBAN2 interacts with HTRA4 (IntAct/BioGRID) [PMID 31470122]; IDE (BioGRID) [PMID 35831314]; IGF1R (IntAct/BioGRID) [PMID 35384245]; INSR (IntAct/BioGRID) [PMID 35384245]; IRS1 (BioGRID) [PMID 35831314]; KCNJ2 (IntAct) [PMID 32541000]; KCNK3 (IntAct) [PMID 36012204]; KEAP1 (IntAct/BioGRID) [PMID 19615732, 28416489, 31262713]; KRAS (BioGRID) [PMID 26721396, 30442766, 30639242, 34079125]; LAMP1 (IntAct/BioGRID) [PMID 29568061]; LAMP2 (BioGRID) [PMID 34079125]; LAMTOR1 (BioGRID) [PMID 34079125]; LCK (BioGRID) [PMID 34079125]; LOXL2 (BioGRID) [PMID 31409639]; LRRK2 (IntAct) [PMID 31046837]; LYN (BioGRID) [PMID 34079125]; MARCKS (BioGRID) [PMID 34079125]; MBNL1 (BioGRID) [PMID 33961781]; MECOM (BioGRID) [PMID 23858473]; MEN1 (BioGRID) [PMID 35850772]; MRPL42 (BioGRID) [PMID 33961781]; NAA40 (BioGRID) [PMID 33916271]; NRAS (BioGRID) [PMID 30442766]; NTRK1 (IntAct/BioGRID) [PMID 25921289, 35384245]; NTRK3 (IntAct/BioGRID) [PMID 35384245].
NIBAN2 interacts with NUDC (BioGRID) [PMID 22863883]; NUP50 (BioGRID) [PMID 35831314]; OCLN (BioGRID) [PMID 34079125]; OPALIN (BioGRID) [PMID 33961781]; OR2A4 (BioGRID) [PMID 33961781]; PAK2 (BioGRID) [PMID 35831314]; PAPOLA (BioGRID) [PMID 22863883]; PAWR (BioGRID) [PMID 22863883]; PCM1 (BioGRID) [PMID 32062451]; PDE4DIP (IntAct/BioGRID) [PMID 28514442, 33961781]; PINK1 (BioGRID) [PMID 33961781]; PML (BioGRID) [PMID 34795231]; PPP2R2B (BioGRID) [PMID 33961781]; PRKN (BioGRID) [PMID 35509820]; PTPRA (BioGRID) [PMID 32062451]; PTPRG (IntAct/BioGRID) [PMID 27880917]; PUF60 (BioGRID) [PMID 22863883]; RAB11A (BioGRID) [PMID 34079125, 37232246]; RAB25 (BioGRID) [PMID 37232246]; RAB35 (BioGRID) [PMID 34079125]; RAB5A (BioGRID) [PMID 34079125]; RAB9A (BioGRID) [PMID 34079125]; RAC1 (BioGRID) [PMID 31871319]; RAC3 (BioGRID) [PMID 31871319]; RET (BioGRID) [PMID 32062451].
NIBAN2 interacts with RHOA (BioGRID) [PMID 31871319]; RHOB (BioGRID) [PMID 31871319, 34079125]; RHOD (BioGRID) [PMID 31871319]; RHOF (BioGRID) [PMID 31871319]; RHOG (BioGRID) [PMID 31871319]; RHOH (BioGRID) [PMID 31871319]; RHOJ (BioGRID) [PMID 31871319]; RHOU (BioGRID) [PMID 31871319]; RIGI (BioGRID) [PMID 32513696]; RND1 (BioGRID) [PMID 31871319]; RND3 (BioGRID) [PMID 31871319]; ROR2 (IntAct/BioGRID) [PMID 35384245]; RPN2 (BioGRID) [PMID 36168628]; SARAF (BioGRID) [PMID 33961781]; SHMT1 (BioGRID) [PMID 22863883]; SNW1 (IntAct/BioGRID) [PMID 20467437]; SNX2 (BioGRID) [PMID 22863883]; SNX6 (BioGRID) [PMID 22863883]; SRRT (BioGRID) [PMID 33961781]; SSUH2 (BioGRID) [PMID 33961781]; ST6GALNAC6 (BioGRID) [PMID 33961781]; STAU1 (BioGRID) [PMID 36232890]; STX17 (BioGRID) [PMID 33961781]; STX4 (BioGRID) [PMID 34079125]; STX6 (BioGRID) [PMID 34079125].
NIBAN2 interacts with STX7 (BioGRID) [PMID 34079125]; SUMO2 (BioGRID) [PMID 32786267]; TARS1 (BioGRID) [PMID 22863883]; TGOLN2 (IntAct/BioGRID) [PMID 29568061]; TMEM17 (IntAct/BioGRID) [PMID 26638075]; TRIM25 (BioGRID) [PMID 29117863]; TRIM67 (BioGRID) [PMID 36215168]; TSN (BioGRID) [PMID 22863883]; VCP (BioGRID) [PMID 35562734]; VPS26A (BioGRID) [PMID 22863883]; VPS29 (BioGRID) [PMID 22863883]; VPS35 (BioGRID) [PMID 22863883]; ZDHHC5 (IntAct) [PMID 31402609]; ZFPL1 (BioGRID) [PMID 34079125]; ZNF512B (IntAct/BioGRID) [PMID 15231748]; ZYX (BioGRID) [PMID 22863883].